defense response
Mus musculus, miEAA, miRPathDB GO Biological process mature

microRNAs (6):
- mmu-miR-133b-3p
- mmu-miR-135a-5p
- mmu-miR-135b-5p
- mmu-miR-1948-3p
- mmu-miR-369-5p
- mmu-miR-378a-3p
